Disease: neurodevelopmental disorder with absent language and variable seizures
Species: Homo sapiens
Database: GenCC gene-disease validity submissions
Identifier: MONDO:0032876

Genes (1):
- WASF1 (WASP family member 1): moderate (autosomal dominant, Ambry Genetics); strong (autosomal dominant, Labcorp Genetics (formerly Invitae)) PMID:29961568; moderate (autosomal dominant, G2P) PMID:29961568 PMID:34356165; strong (autosomal dominant, PanelApp Australia) PMID:29961568 PMID:34356165
